# negative T cell selection

Organism: Sus scrofa
Source: Gene Ontology annotations
Aspect: biological process
Evidence codes: IEA electronic annotation

The process of elimination of immature T cells which react strongly with self-antigens.

Genes annotated directly (1):
- THEMIS (thymocyte selection associated): involved in, IEA

Further genes annotated to more specific terms (3):
AIRE GLI3 SHH

Identifier: GO:0043383
Synonyms: negative T lymphocyte selection; negative T-cell selection; negative T-lymphocyte selection
Parent terms: is a T cell selection
Child terms with annotated genes: negative thymic T cell selection (3)
